Ttc7
Mus musculus, miEAA, miRTarBase mature

microRNAs (11):
mmu-miR-297b-3p, mmu-miR-466d-3p, mmu-miR-466n-3p, mmu-miR-669m-3p, mmu-miR-466a-3p, mmu-miR-466e-3p, mmu-miR-669f-3p, mmu-miR-1251-5p, mmu-miR-669j, mmu-miR-467g, mmu-miR-669i
